blastic
Homo sapiens, Harmonizome dataset GeneRIF Biological Term Annotations

Set type: biological term
Association: gene-biological term associations from literature-supported statements describing functions of genes
Measurement: association by literature curation

Genes (19):
TFRC, TET2, CKB, CDKN2A, IL11, PAX5, PECAM1, CDKN1B, TNFRSF11B, CTNNB1, SUZ12, CSF3R, BCR, ABL1, XIAP, TCL1A, REN, MLLT3, NPM1
